Organism: Homo sapiens
Source: Enrichr library Azimuth 2023
Set type: marker genes of a cell type
Resource: https://azimuth.hubmapconsortium.org/

Genes (9):
- MACF1 (microtubule actin crosslinking factor 1)
- RALGPS2 (Ral GEF with PH domain and SH3 binding motif 2)
- FCRL1 (Fc receptor like 1)
- TXNIP (thioredoxin interacting protein)
- SELL (selectin L)
- S1PR1 (sphingosine-1-phosphate receptor 1)
- CTSS (cathepsin S)
- C1orf162 (chromosome 1 open reading frame 162)
- FCRL5 (Fc receptor like 5)

Gene set: Tonsil-L2-NBC First Step Activation
